Organism: Homo sapiens
Source: Rat Genome Database disease ontology annotations
Evidence codes: IAGP association of genotype and phenotype

Genes annotated directly (6):
- CASR (calcium sensing receptor): IAGP from ClinVar; IAGP from ClinVar PMID:10077597; IAGP from ClinVar PMID:10217436; 43 more
- GRHPR (glyoxylate and hydroxypyruvate reductase): IAGP from ClinVar; IAGP from ClinVar PMID:25741868; IAGP from ClinVar PMID:28492532
- HPRT1 (hypoxanthine phosphoribosyltransferase 1): IAGP from ClinVar; IAGP from ClinVar PMID:11018746; IAGP from ClinVar PMID:23975452
- OCRL (OCRL inositol polyphosphate-5-phosphatase): IAGP from ClinVar; IAGP from ClinVar PMID:25741868; IAGP from ClinVar PMID:28492532; 1 more
- PRPS1 (phosphoribosyl pyrophosphate synthetase 1): IAGP from ClinVar; IAGP from ClinVar PMID:25741868; IAGP from ClinVar PMID:26467025; 1 more
- SLC34A3 (solute carrier family 34 member 3): IAGP from ClinVar PMID:25741868

Further genes annotated to more specific terms (2):
- AP2S1 (adaptor related protein complex 2 subunit sigma 1)
- GNA11 (G protein subunit alpha 11)

Disease: familial hypocalciuric hypercalcemia
A hypercalcemia characterized by autosomal dominant inheritance with elevation of serum calcium levels and decreased urinary calcium excretion.
Identifier: DOID:0060699
Synonyms: familial benign hypercalcemia; familial benign hypocalciuric hypercalcemia; FBH; FBHH; FHH
Parent terms: is a autosomal dominant disease; is a hypercalcemia; is a inherited metabolic disorder
Child terms with annotated genes: familial hypocalciuric hypercalcemia 1 (1); familial hypocalciuric hypercalcemia 2 (1); familial hypocalciuric hypercalcemia 3 (1)
